Organism: Xenopus laevis
Source: Gene Ontology annotations
Aspect: biological process
Evidence codes: IEA electronic annotation; ISS sequence or structural similarity

Genes annotated directly (4):
- tgfb1.S (transforming growth factor beta 1 S homeolog): acts upstream of or within, IEA
- mdk.L (midkine L homeolog): acts upstream of or within, IEA
- tgfb2.S (transforming growth factor beta 2 S homeolog): acts upstream of or within, IEA
- fgf1.L (fibroblast growth factor 1 L homeolog): acts upstream of or within, ISS

Further genes annotated to more specific terms (3):
aurkb.L, aurkb.S, cspp1.L

GO term: positive regulation of cell division
Any process that activates or increases the frequency, rate or extent of cell division.
Identifier: GO:0051781
Synonyms: up regulation of cell division; up-regulation of cell division; upregulation of cell division
Parent terms: is a positive regulation of cellular process; is a regulation of cell division
Regulates: positively regulates cell division
Child terms with annotated genes: positive regulation of cytokinesis (3)
